Set: myotonic disease
Species: Homo sapiens
Database: Harmonizome dataset DISEASES Text-mining Gene-Disease Association Evidence Scores
Description: A muscular dystrophy that is characterized by progressive muscle wasting and weakness. (Human Disease Ontology, DOID_450)
Set type: disease
Association: gene-disease associations from automated text-mining of biomedical literature
Measurement: association by text-mining

Genes (283):
DMPK, MBNL1, CNBP, CLCN1, CELF1, SIX5, MBNL2, APOC2, DMWD, SCN4A, MBNL3, CEBPD, ATP2A1, CDC42, MTMR1, INSR, AFF2, ELAVL4, TWNK, NEK6, FEN1, HSPB2, ELAVL2, RYR1, YIPF7,
CELF2, KCNN3, CDC42BPA, TXLNB, MYOD1, INS, CELF4, ZNF37A, DMD, MYOG, CKM, MTM1, PRKCG, MSH3, DNAH8, AR, CDC42BPG, ZNF875, ERCC1, BIN1, CACNA1S, BCAM, ELAVL3, MEF2A, ZNF274,
AMPD1, CIT, TNNT2, DDX5, ATXN3, MSH2, C9orf72, MAPT, ELAVL1, PEPD, RSPH6A, RIPK4, TUT4, TNNT3, CLSPN, U2AF2, SNRPA, RAB4A, CST7, DMAP1, NAV1, LDB3, PIK3C2A, PCBP2, ZNF3,
SAMD4A, CASQ2, ZNF711, FRG1, CTCF, MAB21L1, SSBP3, FKTN, SAR1A, CRYAB, RAP2B, RAB1B, TTN, MYEF2, ARF3, MTMR14, FGD5, ZNF501, ZNF629, KLK1, ZNF763, ZNF569, APOC1, FMR1, ZNF44,
PPFIA3, TRH, TIPIN, SRSF7, DICER1, LRBA, BCL6B, MT-ATP8, MYO18A, RSPH4A, HRC, CYP2A13, DDX17, POMC, ZKSCAN7, MYOM1, PLEK, HTT, AMPH, MSH6, MIR133B, SCN8A, MEF2C, TNNT1, CASQ1,
ZNF436, GPR4, MAP7, NDP, ZFP64, HCRT, SIX4, SRA1, CA3, EMD, TPRG1L, FRG2, CRH, TACC2, RPL14, TMEM185A, HNRNPC, PABPN1, GGT1, PDLIM3, CLCN3, STAU1, SARNP, SRSF9, FCGRT,
APOE, SP1, KCND3, TYRO3, EPB41, HSPB6, SCN3A, CCND3, ADO, AMFR, IGF1, CDK20, PPFIA1, DNM2, PTBP1, CRYM, CLCNKA, ROCK2, MYF5, HLF, TSPAN1, DTNA, IMPDH1, MB, MIR181C,
PSD, DYM, SRSF2, MEGF6, XPO5, CLCNKB, JPH3, MNX1, SMARCA5, DDX6, MORF4, FRG2B, SIRPA, PLN, RP9, LARGE1, KCNJ2, BLTP1, MAP6, PYY, DNAJB6, COQ2, IGFBP3, LRPPRC, CHN1,
MYLK3, ROCK1P1, HCRTR1, CTNNA2, C3, ACTN1, CKB, HEPACAM, BCL3, MCM4, CBS, TSPAN7, MEF2D, RPS17, PRL, MYH6, ROCK1, MN1, SPEN, HCCS, RAE1, WNT5B, PAK4, GHRH, DLX3,
ATP1A3, LMNA, NDUFB11, SORBS1, TIMELESS, STMN2, RBFOX1, MANF, GNRH1, SRSF1, FBN2, CYP2A6, TRPM4, RRAS, IMPDH2, ATP2B1, DDX1, MRC1, CELSR3, RASGRP1, MIR191, LY96, PRP4K, PNMA2, TLK1,
ENO3, MIR27B, MMACHC, PML, BEAN1, EIF6, RAD23B, CLCN2, COCH, MSTN, ASPSCR1, NEDD4, BSND, HNRNPK, MIR221, ITGA2, AVPR2, WDFY2, TNS1, MLN, OAT, GAA, CFTR, HK1, MIR107,
ODC1, CAV3, NGF, RAB3A, MAP4K5, SULT2A1, PABPC1, TDP1
